autosomal dominant intellectual developmental disorder 50
Saccharomyces cerevisiae S288C, Alliance of Genome Resources disease annotations

An autosomal dominant intellectual developmental disorder that has material basis in heterozygous mutation in the NAA15 gene on chromosome 4q31.

Identifier: DOID:0080233
Synonyms: autosomal dominant intellectual developmental disorder-50 with behavioral abnormalities; autosomal dominant mental retardation 50; INTELLECTUAL DISABILITY, AUTOSOMAL DOMINANT 50; MRD50; NAA15-RELATED DISORDER
Parent terms: is a autosomal dominant intellectual developmental disorder
Evidence codes: IEA electronic annotation

Associated genes (1):
- NAT1 (peptide alpha-N-acetyltransferase complex A subunit NAT1): implicated via orthology, IEA based on NAA15 (Hsa)
